Term: Andersen-Tawil syndrome
Species: Homo sapiens
Database: DISEASES (Jensen lab), knowledge channel; confidence from 1 to 5
Description: A long QT syndrome that has material basis in autosomal dominant inheritance of a mutation in the KCNJ2 gene which disrupts the rhythm of the heart's lower chambers (ventricular arrhythmia) and results in an unusually small lower jaw (micrognathia), low-set ears, and an abnormal curvature of the fingers called clinodactyly.
Identifier: DOID:0050434
Synonyms: Andersen cardiodysrhythmic periodic paralysis; Andersen cardiodysrythmic periodic paralysis; Andersen syndrome; ATS; long QT syndrome 7; LQT7
Parent terms: is a autosomal dominant disease; is a long QT syndrome

Genes annotated directly (2):
- KCNJ5 (potassium inwardly rectifying channel subfamily J member 5): confidence 5, MedlinePlus
- KCNJ2 (potassium inwardly rectifying channel subfamily J member 2): confidence 5, MedlinePlus
